Organism: Gallus gallus
Source: Gene Ontology annotations
Aspect: biological process
Evidence codes: IBA biological aspect of ancestor; IEA electronic annotation

Genes annotated directly (1):
- CTTN (cortactin): involved in, IBA

Genes annotated directly: involved in, IEA (5):
- DIXDC1 (DIX domain containing 1)
- PFN2 (profilin 2)
- CAP1
- SPTB (spectrin beta, erythrocytic)
- WASF3 (WASP family member 3)

GO term: modification of postsynaptic actin cytoskeleton
Any process that modifies the structure of a postsynaptic actin cytoskeleton.
Identifier: GO:0098885
Synonyms: postsynaptic actin cytoskeleton remodelling
Parent terms: is a modification of postsynaptic structure
